GO term: gamma-glutamyl-peptidase activity
Species: Canis lupus familiaris
Database: Gene Ontology annotations
Description: Catalysis of the cleavage of a gamma-linked glutamate bond.
Identifier: GO:0034722
Parent terms: is a cysteine-type peptidase activity; is a omega peptidase activity
Aspect: molecular function
Evidence codes: IBA biological aspect of ancestor; IEA electronic annotation

Genes annotated directly (1):
- GGH (gamma-glutamyl hydrolase): enables, IEA; IBA
